# Stat5a

Organism: Mus musculus
Source: miEAA, miRTarBase mature

microRNAs (1):
- mmu-miR-135a-2-3p
